Set: hexose transmembrane transporter activity
Species: Homo sapiens
Database: Harmonizome dataset GO Molecular Function Annotations 2025
Description: Catalysis of the transfer of a hexose sugar, a monosaccharide with 6 carbon atoms, from one side of a membrane to the other. (Gene Ontology, GO_0015149)
Link: http://amigo.geneontology.org/amigo/term/GO:0015149
Set type: molecular function
Association: gene-molecular function associations from curated gene annotations
Measurement: association by literature curation

Genes (17):
PPBP, SLC2A1, SLC2A10, SLC2A11, SLC2A12, SLC2A14, SLC2A2, SLC2A3, SLC2A4, SLC2A5, SLC2A6, SLC2A7, SLC2A8, SLC2A9, SLC5A1, SLC5A2, SLC5A3
